amino acid sensor activity
Homo sapiens, Gene Ontology annotations

Binding to and responding, e.g. by conformational change, to changes in the cellular level of an amino acid.

Identifier: GO:0140785
Synonyms: amino acid sensing activity
Parent terms: is a molecular sensor activity
Child terms with annotated genes: valine sensor activity (1)
Aspect: molecular function
Evidence codes: IDA direct assay; IEA electronic annotation; IMP mutant phenotype

Genes annotated directly (2):
- SAR1A (secretion associated Ras related GTPase 1A): enables, IMP PMID:34290409; IEA
- SAR1B (secretion associated Ras related GTPase 1B): enables, IDA PMID:34290409; IEA

Further genes annotated to more specific terms (1):
HDAC6
